Gene set: PMC8481886-Table 2.xlsx-A Subsets-Common MSC AF MSC HSC MSC
Species: Homo sapiens
Database: Enrichr library Rummagene transcription factors
Study: PMC8481886
Set type: gene sets mined from supplementary tables of open-access papers
Resource: https://rummagene.com/

Genes (121):
- AADAT (aminoadipate aminotransferase)
- ACOX2 (acyl-CoA oxidase 2)
- ADAMTS6 (ADAM metallopeptidase with thrombospondin type 1 motif 6)
- APOLD1 (apolipoprotein L domain containing 1)
- ATL1 (atlastin GTPase 1)
- BCL9 (BCL9 transcription coactivator)
- CACNB3 (calcium voltage-gated channel auxiliary subunit beta 3)
- CCBE1 (collagen and calcium binding EGF domains 1)
- CCND2 (cyclin D2)
- CD248 (CD248 molecule)
- CDCA8 (cell division cycle associated 8)
- CDH11 (cadherin 11)
- CDKN2A (cyclin dependent kinase inhibitor 2A)
- CDKN2B (cyclin dependent kinase inhibitor 2B)
- CHN1 (chimerin 1)
- CHSY3 (chondroitin sulfate synthase 3)
- CLIC3 (CLIC family member 3)
- CMKLR2 (chemerin chemokine-like receptor 2)
- COL12A1 (collagen type XII alpha 1 chain)
- COL3A1 (collagen type III alpha 1 chain)
- COL6A3 (collagen type VI alpha 3 chain)
- CPT1C (carnitine palmitoyltransferase 1C)
- CXCL12 (C-X-C motif chemokine ligand 12)
- DAAM2 (dishevelled associated activator of morphogenesis 2)
- DACT1 (dishevelled binding antagonist of beta catenin 1)
- DCBLD1 (discoidin, CUB and LCCL domain containing 1)
- DDR2 (discoidin domain receptor tyrosine kinase 2)
- DEPDC7 (DEP domain containing 7)
- DKK1 (dickkopf Wnt signaling pathway inhibitor 1)
- DNAJC12 (DnaJ heat shock protein family (Hsp40) member C12)
- DOCK10 (dedicator of cytokinesis 10)
- DOHH (deoxyhypusine hydroxylase)
- DTNA (dystrobrevin alpha)
- ENPP1 (ectonucleotide pyrophosphatase/phosphodiesterase 1)
- FAM167A (family with sequence similarity 167 member A)
- FAP (fibroblast activation protein alpha)
- FAR2 (fatty acyl-CoA reductase 2)
- FBLN2 (fibulin 2)
- FBN2 (fibrillin 2)
- FBXL7 (F-box and leucine rich repeat protein 7)
- FBXO10 (F-box protein 10)
- FEZ1 (fasciculation and elongation protein zeta 1)
- FLI1 (Fli-1 proto-oncogene, ETS transcription factor)
- FLRT2 (fibronectin leucine rich transmembrane protein 2)
- GAB2 (GRB2 associated binding protein 2)
- GAB4 (GRB2 associated binding protein family member 4)
- GALNT5 (polypeptide N-acetylgalactosaminyltransferase 5)
- GAS1 (growth arrest specific 1)
- GFOD1 (Gfo/Idh/MocA-like oxidoreductase domain containing 1)
- GFPT2 (glutamine--fructose-6-phosphate transaminase 2)
- GNB4 (G protein subunit beta 4)
- GPC2 (glypican 2)
- GPNMB (glycoprotein nmb)
- GREM1 (gremlin 1, DAN family BMP antagonist)
- HCFC2 (host cell factor C2)
- HLX (H2.0 like homeobox)
- HS3ST3A1 (heparan sulfate-glucosamine 3-sulfotransferase 3A1)
- IL11 (interleukin 11)
- INPP4B (inositol polyphosphate-4-phosphatase type II B)
- ITGA11 (integrin subunit alpha 11)
- ITGA4 (integrin subunit alpha 4)
- KIAA0408 (KIAA0408)
- KLHL29 (kelch like family member 29)
- KRABD5 (KRAB domain containing 5)
- L3MBTL3 (L3MBTL histone methyl-lysine binding protein 3)
- LAYN (layilin)
- LRP8 (LDL receptor related protein 8)
- LRRC17 (leucine rich repeat containing 17)
- MAP4K2 (mitogen-activated protein kinase kinase kinase kinase 2)
- MEIS1 (Meis homeobox 1)
- MEIS2 (Meis homeobox 2)
- MEX3B (mex-3 RNA binding family member B)
- MFAP5 (microfibril associated protein 5)
- MGP (matrix Gla protein)
- MN1 (MN1 proto-oncogene, transcriptional regulator)
- MSX1 (msh homeobox 1)
- MX1 (MX dynamin like GTPase 1)
- MX2 (MX dynamin like GTPase 2)
- MYO18A (myosin XVIIIA)
- MYO9B (myosin IXB)
- NACC2 (NACC family member 2)
- NAF1 (nuclear assembly factor 1 ribonucleoprotein)
- NAP1L3 (nucleosome assembly protein 1 like 3)
- NDN (necdin, MAGE family member)
- NPAS2 (neuronal PAS domain protein 2)
- OXTR (oxytocin receptor)
- PAPPA (pappalysin 1)
- PARVB (parvin beta)
- PDLIM3 (PDZ and LIM domain 3)
- PID1 (phosphotyrosine interaction domain containing 1)
- PKDCC (protein kinase domain containing, cytoplasmic)
- POPDC1 (popeye domain cAMP effector 1)
- POSTN (periostin)
- PRR16 (proline rich 16)
- RARRES1 (retinoic acid receptor responder 1)
- RBM24 (RNA binding motif protein 24)
- RBP1 (retinol binding protein 1)
- RCN3 (reticulocalbin 3)
- SCARF2 (scavenger receptor class F member 2)
- SCG5 (secretogranin V)
- SEMA5A (semaphorin 5A)
- SFRP1 (secreted frizzled related protein 1)
- SLC9A7 (solute carrier family 9 member A7)
- SLFN12 (schlafen family member 12)
- SLFN12L (schlafen family member 12 like)
- SLFN5 (schlafen family member 5)
- SOCS2 (suppressor of cytokine signaling 2)
- SRGN (serglycin)
- SULF1 (sulfatase 1)
- THBS2 (thrombospondin 2)
- THY1 (Thy-1 cell surface antigen)
- TIMP3 (TIMP metallopeptidase inhibitor 3)
- TMEM117 (transmembrane protein 117)
- TMEM217 (transmembrane protein 217)
- TMEM217B (transmembrane protein 217B)
- WIPF1 (WAS/WASL interacting protein family member 1)
- ZDHHC1 (zDHHC palmitoyltransferase 1)
- ZEB2 (zinc finger E-box binding homeobox 2)
- ZNF469 (zinc finger protein 469)
- ZNF471 (zinc finger protein 471)
- ZSWIM3 (zinc finger SWIM-type containing 3)
